ELF1 HCT116 HG19
Homo sapiens, ChEA3, ENCODE ChIP-seq library

Content: genes bound by the factor in one ENCODE ChIP-seq experiment

Putative targets (1080):
AAAS, AAGAB, AAK1, AATF, ABCD4, ACAD10, ACBD5, ACO2, ACOX3, ACTN3, ADCK1, ADIPOR2, ADPGK, AGL, AIDA, AIMP1, AK3, AKAP17A, AKIRIN2, ALG10, ALG10B, ALG14, ALOX12P2, ALPK1, ANAPC5,
ANKMY1, ANKRD16, ANKRD42, ANKRD49, ANKS1A, AP1G2, AP1M1, AP1M2, AP1S2, AP3B1, AP3D1, AP4E1, AP5M1, AP5Z1, APEX2, APH1A, APOBR, APPL2, APTX, ARB2A, AREL1, ARF4, ARFRP1, ARGLU1, ARHGAP1,
ARHGAP12, ARHGEF18, ARID3B, ARL8B, ARMC5, ARPC1A, ARPC1B, ARPC3, ARPC4, ARPC4-TTLL3, ARV1, ASCC2, ASTE1, ATF6, ATG16L1, ATG4A, ATG4C, ATG7, ATP13A1, ATP1A1-AS1, ATP5PF, ATP6V0D1, ATP6V1D, ATP6V1E1, ATP6V1H,
ATP7A, ATR, AURKA, AURKAIP1, AXDND1, B3GALT6, B3GAT3, BACE1, BAG1, BANF1, BECN1, BFAR, BIN3, BLOC1S3, BLOC1S5, BLOC1S5-TXNDC5, BLZF1, BOD1L1, BORA, BORCS5, BRAP, BRCA1, BRCA2, BRIX1, BRMS1,
BROX, BZW1, C1D, CALR3, CAP1, CASP4, CASP8, CCDC117, CCDC126, CCDC28A, CCDC61, CCDC77, CCNDBP1, CCNL2, CCT8, CD2BP2, CD46, CDC45, CDCA5, CDK11A, CDK11B, CDK6, CDKAL1, CDKL3, CENPC,
CENPL, CENPQ, CEP162, CEP164, CEP55, CEP76, CEP89, CFAP52, CGGBP1, CHCHD2, CHCHD5, CHERP, CHM, CHMP1B, CHMP2A, CHMP4A, CHMP4B, CHMP5, CHURC1, CHURC1-FNTB, CIAO1, CIAO2A, CIAO3, CIAPIN1, CIDECP1,
CIRSR, CLINT1, CLN3, CLN5, CLP1, CLPP, CLPTM1, CLPTM1L, CLTA, CNST, COG3, COG7, COMMD6, COPA, COPE, COPS9, COQ10B, COQ9, COX16, COX7C, CPAP, CPEB4, CPNE1, CPSF7, CRADD,
CRB3, CRCP, CSNK1G1, CSNK2A2, CSTF1, CTDP1, CTU1, CUL9, CWC25, CWF19L2, CYB561D1, CYB5D2, CYB5R4, DAPK3, DARS2, DAZAP2, DBF4B, DBR1, DBT, DCAF1, DCAKD, DCLRE1C, DDA1, DDOST, DDX19B,
DDX21, DDX23, DDX49, DEPDC5, DGUOK, DHDDS, DHFR2, DHX33, DHX37, DHX38, DHX8, DIAPH1, DIDO1, DIS3, DMTF1, DNAI1, DNAJA3, DNAJC14, DNAJC2, DNLZ, DNTTIP1, DOCK4, DPM1, DPM2, DPP8,
DPY19L3, DR1, DROSHA, DUSP28, DYNC1I2, DYNLT2, EAF1, EBLN3P, EDEM2, EDEM3, EFCAB11, EFCAB14, EFCAB7, EIF1AD, EIF1B, EIF1B-AS1, EIF2B1, EIF2B5, EIF2S1, EIF3D, EIF3H, EIF3L, EIF5A2, ELAC1, ELAC2,
ELMOD2, ELP3, EMC3, EMC4, EMG1, ENOX2, ENTREP2, EP300, EPN1, ERBB2, ERCC5, ERCC6L2-AS1, ERH, ERI1, ERICH1, ERLIN2, ERP44, ERV3-1, ERVK13-1, EXOC1, EXOC2, EXOC4, EXOC5, EXOC8, EXOSC9,
FADD, FAM204A, FAM32A, FANCD2, FANCF, FASTKD1, FASTKD5, FBH1, FBXL9P, FBXO25, FBXO32, FBXO33, FBXO38, FBXO46, FBXO7, FBXW2, FBXW7, FCF1, FDPS, FICD, FKBP1A, FKBP1A-SDCBP2, FMO4, FNDC8, FNTA,
FRG1, FRG1BP, FRRS1, FSIP1, FYRD1, G2E3, G6PD, GABPA, GABPB2, GAK, GALE, GAPVD1, GAR1, GARS1, GATAD1, GATAD2A, GCC1, GCC2, GDAP1, GDAP2, GEN1, GFM1, GGA1, GHITM, GLYCTK,
GNPAT, GOLGA3, GOLT1B, GON4L, GPATCH1, GPS2, GSK3A, GSPT1, GTF2A1, GTF2A2, GTF2B, GTF2E1, GTF2H1, GTF2H3, GTPBP10, GTSE1, GUF1, H2AC11, H2BC11, HARS1, HARS2, HDAC8, HEATR1, HELB, HIPK1,
HMBOX1, HMGN5, HMOX2, HNRNPA1L2, HOXA4, HPS1, HPS5, HSPH1, ID2, IDH3A, IDH3B, IFNB1, IFT70B, IFT74, IGBP1, IKBKB, IL10RB, IL18, ILK, IMP4, IMPA1, INCENP, ING4, INO80B, INO80B-WBP1,
INO80C, INTS4, INTS9, INVS, IPPK, IQCH, IQCK, ISY1, ISY1-RAB43, ITCH, ITFG2, ITGB3BP, JDP2, JKAMP, JOSD2, KAT2B, KCTD20, KCTD5, KDM5A, KDM5C, KIAA0753, KIF14, KIF23, KIF3B, KIF9,
KLHDC4, KLHL18, KLHL2, KLHL28, KLHL9, KMT2B, KRABD5, KTI12, KXD1, KYAT1, LARP7, LAS1L, LCMT1, LCMT2, LEPROTL1, LETMD1, LHPP, LIN37, LINC00652, LLPH, LMAN2, LMBRD2, LMX1B, LNX1, LOH12CR2,
LONP2, LRIF1, LRRC28, LRRC8A, LRRCC1, LTN1, LTO1, LYPLA2, LYRM2, LYSMD1, M6PR, MAEA, MAGED1, MAN2B2, MAP3K7, MAPDA, MARK2, MAT2B, MAU2, MCAT, MCL1, MCM8, MCPH1, MCTS1, MDH2,
MED10, MED15, MED18, MED28, MED4, MEIS2, MEN1, METTL14, METTL18, METTL6, MFAP1, MFF, MFSD6, MICU2, MIEN1, MIMS1, MINDY3, MIPEP, MIR1236, MIR1281, MIR1539, MIR4426, MIR4453, MIR4453HG, MIR4727,
MIR659, MIS18BP1, MITD1, MKKS, MKRN3, MMUT, MOCS3, MON1B, MON2, MORC3, MOSPD3, MPHOSPH8, MPPE1, MRE11, MRM1, MRPL18, MRPL30, MRPL38, MRPL44, MRPL52, MRPS22, MTCH1, MTERF1, MTFR2, MTIF2,
MTIF3, MTMR1, MTMR9, MTRF1, MYBBP1A, MYBL1, MYL12B, MYLK4, MZT1, N4BP2L2, NAA38, NABP1, NABP2, NAGLU, NARS1, NAT9, NBR2, NCBP1, NCBP2, NCSTN, NDC1, NDOR1, NDUFA1, NDUFA13, NEK11,
NFATC2IP, NFKB1, NFXL1, NHLRC3, NLK, NME7, NMRAL1, NMT1, NOL10, NOL12, NOL6, NOP10, NOP2, NPC1, NR1H2, NRAS, NSUN3, NSUN5, NTAN1, NTAQ1, NUBPL, NUDCD3, NUDT13, NUDT18, NUP42,
NXT2, OBI1, OPA1, ORC3, PABIR2, PARN, PARP4, PAXBP1-AS1, PCDH12, PCED1A, PCM1, PCNP, PCOTH, PDCD6, PDE12, PEX12, PEX26, PGAP3, PGBD4, PGK1, PGS1, PHB2, PHF11, PHF23, PHF5A,
PHF8, PHKG2, PHRF1, PIBF1, PICK1, PIGB, PIGC, PIGG, PIGH, PIGO, PIGT, PIK3C3, PIP4K2C, PLA2G6, PLAA, PLEKHA1, PLPP6, PML, PMM1, PMM2, PNPLA4, PNPT1, POC5, POLA1, POLDIP2,
POLQ, POLR2K, POLR2M, POP4, PPCS, PPHLN1, PPID, PPIL2, PPP1R12C, PPP1R15B, PPP1R21, PPP2R3C, PPP2R5E, PRAF2, PRDM4, PRKAB1, PRMT3, PRMT6, PRORP, PROSER1, PRR14L, PRR25, PSMA4, PSMA6, PSMB1,
PSMC1, PSMD10, PSMD14, PSMD4, PTK2B, PTPN11, PTPN2, PTRH1, PUM3, PUS1, PXT1, PYROXD1, RAB18, RAB1A, RAB5C, RABEPK, RABL2A, RABL2B, RABL3, RACGAP1, RAD1, RAD50, RAD51D, RANGAP1, RARS2,
RB1CC1, RBBP5, RBL1, RBL2, RBM12, RBM3, RBM34, RBM45, RBM7, RBSN, RCAN1, RECQL, RFT1, RFWD3, RIOK3, RMDN1, RMND1, RNASEH2B, RNF10, RNF113A, RNF168, RNF181, RNF20, RNF38, RNF4,
RNF41, RNF6, RNGTT, RNMT, RNPC3, RPF1, RPGR, RPL17, RPL18, RPL23, RPL23AP7, RPL26, RPL27, RPL29, RPL32, RPL32P3, RPL34, RPL37, RPS10, RPS10-NUDT3, RPS19, RPS19BP1, RPS27, RPS27A, RPS27L,
RPS3, RPS3A, RPS6, RPS7, RRP8, RSU1, RTCA, SACM1L, SAP30L, SAP30L-AS1, SASS6, SBNO2, SCAMP2, SCAND2P, SCFD1, SCFD2, SCNM1, SCRN3, SCYL3, SDAD1, SDF4, SDHAF2, SDR42E1, SEC22B, SEC24A,
SEC31A, SECISBP2, SEL1L, SEPTIN10, SETD4, SETDB1, SF3B2, SF3B4, SF3B5, SGO2, SH2B1, SH2D3A, SH3BGRL, SHKBP1, SHQ1, SIGLEC8, SIRT7, SKP2, SLBP, SLC25A1, SLC25A14, SLC25A46, SLC25A53, SLC35A1, SLC35A2,
SLC35A3, SLC35B3, SLC35B4, SLC35E1, SLC38A12, SLC38A9, SLC39A11, SLC39A9, SLC9A8, SLC9A9, SLC9B1, SLU7, SLX9, SMAP1, SMC6, SMCR8, SMUG1, SNORA21, SNORA7A, SNORA7B, SNORD138, SNORD15A, SNORD58A, SNORD58B, SNORD58C,
SNORD72, SNRPB2, SNRPC, SNRPD1, SNRPD3, SNX1, SNX19, SOCS4, SOWAHC, SPACA5, SPATA4, SPG21, SPHK2, SPPL2A, SPTLC1, SRFBP1, SRSF8, SSR2, SSR3, STAM2, STK35, STK4, STOML1, STX8, STXBP2,
STXBP5, STYXL1, SUDS3, SUGP1, SUGT1, SUPT5H, SYF2, SYNJ1, SYT11, TAB3, TADA3, TAF1, TAF11, TAF12, TAF1A, TAF2, TAF7, TARS1, TBC1D10A, TBC1D14, TBC1D2, TBC1D25, TBC1D8B, TBCEL, TBCK,
TBL3, TBP, TBPL1, TBX18, TCP1, TDP1, TECPR1, TFB2M, TFIP11, THAP1, THG1L, THOC5, TIMM10, TIMMDC1, TINF2, TM9SF1, TM9SF4, TMBIM4, TMED2, TMEM101, TMEM127, TMEM167A, TMEM175, TMEM186, TMEM198B,
TMEM203, TMEM208, TMEM222, TMEM33, TMEM94, TMF1, TNPO3, TOGARAM1, TOP3A, TOP3B, TOPBP1, TOPORS, TOR1A, TPI1P2, TPR, TPRKB, TPRN, TRAF6, TRAPPC10, TRAPPC2B, TRAPPC6A, TRIM11, TRIM35, TRIM38, TRMT13,
TRMT44, TRMT6, TRMU, TRNT1, TRPC4AP, TRUB1, TSG101, TSSC4, TSSK6, TSTD2, TTC13, TTC14, TTC16, TTC23, TTF1, TUBGCP4, TUT7, TXN2, TXNDC17, TXNL4B, U2AF2, UBA52, UBE2D1, UBE2L3, UBE4A,
UBL5, UBL7, UBOX5, UBR1, UBR2, UBXN1, UBXN2B, UBXN4, UBXN8, UEVLD, UFC1, UFD1, UFM1, UGGT1, UHRF2, ULK4, UNC45A, UPF2, URM1, USE1, USP20, USP36, USP42, USP8, USPL1,
UXT, VAC14, VCPIP1, VMA12, VMA22, VPS13B, VPS16, VPS25, VPS33A, VPS33B, VPS41, VPS4B, VPS53, VPS72, VPS8, VTA1, VTI1A, WASHC3, WDHD1, WDR1, WDR3, WDR4, WDR76, WDR83OS, WDR89,
WFDC3, WIPF2, WRAP73, WWOX, WWP2, XAB2, XPO7, XPOT, XRCC4, YDJC, YJU2, YJU2B, YKT6, YRDC, YTHDF2, YWHAB, ZBTB17, ZBTB24, ZC3H13, ZC3H15, ZCRB1, ZDHHC24, ZDHHC6, ZFAND2A, ZFP14,
ZFP62, ZFPL1, ZFYVE1, ZGPAT, ZKSCAN1, ZKSCAN3, ZKSCAN5, ZMAT2, ZMYND12, ZNF100, ZNF107, ZNF112, ZNF133, ZNF148, ZNF155, ZNF160, ZNF169, ZNF175, ZNF180, ZNF182, ZNF195, ZNF197, ZNF211, ZNF221, ZNF222,
ZNF224, ZNF225, ZNF226, ZNF227, ZNF230, ZNF234, ZNF235, ZNF24, ZNF264, ZNF267, ZNF268, ZNF277, ZNF283, ZNF302, ZNF317, ZNF321P, ZNF324, ZNF333, ZNF335, ZNF341, ZNF350, ZNF384, ZNF397, ZNF408, ZNF416,
ZNF417, ZNF419, ZNF430, ZNF431, ZNF45, ZNF460, ZNF480, ZNF485, ZNF490, ZNF500, ZNF518A, ZNF525, ZNF547, ZNF551, ZNF557, ZNF572, ZNF585A, ZNF594, ZNF599, ZNF600, ZNF611, ZNF622, ZNF629, ZNF655, ZNF675,
ZNF680, ZNF684, ZNF697, ZNF70, ZNF701, ZNF708, ZNF721, ZNF747, ZNF761, ZNF765, ZNF766, ZNF787, ZNF791, ZNF808, ZNF81, ZNF815P, ZNF816, ZNF816-ZNF321P, ZNF837, ZNF845, ZNF92, ZNHIT6, ZRANB2, ZSCAN16, ZSCAN29,
ZSCAN9, ZSWIM8, ZUP1, ZW10, ZZEF1
